# regulation of oligodendrocyte differentiation (GO:0048713)

Organism: Mus musculus
Source: miEAA, GO Annotations indirect mature

microRNAs (24):
mmu-miR-210-3p, mmu-miR-149-5p, mmu-miR-17-5p, mmu-miR-344e-3p, mmu-miR-155-5p, mmu-miR-124-5p, mmu-miR-466l-5p, mmu-miR-362-5p, mmu-miR-5126, mmu-miR-574-5p, mmu-miR-410-3p, mmu-miR-344d-3p, mmu-miR-541-5p, mmu-miR-703, mmu-miR-181a-5p, mmu-miR-26a-5p, mmu-miR-466k, mmu-miR-124-3p, mmu-miR-466i-5p, mmu-miR-136-5p, mmu-miR-466q, mmu-miR-466d-5p, mmu-miR-301b-3p, mmu-miR-466f-3p
